# negative regulation of chemokine (C-C motif) ligand 4 production

Organism: Sus scrofa
Source: Gene Ontology annotations
Aspect: biological process
Evidence codes: IEA electronic annotation

Any process that stops, prevents, or reduces the frequency, rate, or extent of production of chemokine (C-C motif) ligand 4.

Genes annotated directly (1):
- ARG2 (arginase 2): involved in, IEA

Identifier: GO:0071644
Synonyms: negative regulation of CCL4 production; negative regulation of MIP-1b production
Parent terms: is a negative regulation of chemokine production; is a regulation of chemokine (C-C motif) ligand 4 production
Regulates: negatively regulates chemokine (C-C motif) ligand 4 production
